C22orf42 (Homo sapiens): relations recorded in curated interaction databases

C22orf42 interacts with ANKRD13A (BioGRID) [PMID 33961781]; ANKRD13D (BioGRID) [PMID 33961781]; CERK (BioGRID) [PMID 33961781]; CYB5R3 (BioGRID) [PMID 33961781]; EPHA5 (BioGRID) [PMID 33961781]; GNPTAB (BioGRID) [PMID 33961781]; GNPTG (BioGRID) [PMID 33961781]; H1-1 (IntAct/BioGRID) [PMID 30021884]; PRKN (BioGRID) [PMID 35256949]; SEPTIN14 (BioGRID) [PMID 33961781]; WDR44 (BioGRID) [PMID 33961781].